# ldrA iModulon

Organism: Escherichia coli K-12 MG1655
Source: iModulonDB, dataset precise1k
Method: independent component analysis of an RNA expression compendium
Expression variance explained: 0.06%

Member genes:
- ldrA (b4419): small toxic polypeptide LdrA [Function unknown]

Function: Unknown
Category: Uncharacterized
